# Benign neurologic neoplasms

Organism: Homo sapiens
Source: Enrichr library DisGeNET
Set type: genes associated with a disease
Resource: https://www.disgenet.org

Genes (15):
- CCND1 (cyclin D1)
- TAS2R38 (taste 2 receptor member 38)
- MECOM (MDS1 and EVI1 complex locus)
- TP53 (tumor protein p53)
- MDM2 (MDM2 proto-oncogene)
- PTCH1 (patched 1)
- BAK1 (BCL2 antagonist/killer 1)
- DUSP6 (dual specificity phosphatase 6)
- AKT1 (AKT serine/threonine kinase 1)
- CCDC6 (coiled-coil domain containing 6)
- CCR7 (C-C motif chemokine receptor 7)
- PCNA (proliferating cell nuclear antigen)
- F9 (coagulation factor IX)
- RET (ret proto-oncogene)
- F3 (coagulation factor III, tissue factor)
